cellular response to arsenic-containing substance
Homo sapiens, Harmonizome dataset GO Biological Process Annotations 2023

Any process that results in a change in state or activity of a cell (in terms of movement, secretion, enzyme production, gene expression, etc.) as a result of an arsenic stimulus from compounds containing arsenic, including arsenates, arsenites, and arsenides. (Gene Ontology, GO_0071243)

Link: http://amigo.geneontology.org/amigo/term/GO_0071243
Set type: biological process
Association: gene-biological process associations from curated gene annotations
Measurement: association by literature curation

Genes (14):
CPEB2, DAXX, DDX3X, DHX36, GSTO1, GSTO2, HNRNPA1, HSF1, MAPK13, MKNK2, PPIF, VCP, ZC3H12A, ZFAND1
